Gene set: FTSJ3
Species: Homo sapiens
Database: Enrichr library huMAP
Set type: proteins that physically interact with the named protein or belong to its complex
Resource: http://proteincomplexes.org/

Genes (38):
- LARP7 (La ribonucleoprotein 7, transcriptional regulator)
- TSR1 (TSR1 ribosome maturation factor)
- RPL36A (ribosomal protein L36a)
- DHX30 (DExH-box helicase 30)
- RPL26L1 (ribosomal protein L26 like 1)
- RBM28 (RNA binding motif protein 28)
- NOP16 (NOP16 nucleolar protein)
- GNL3 (G protein nucleolar 3)
- DDX27 (DEAD-box helicase 27)
- MPHOSPH10 (M-phase phosphoprotein 10)
- RPF2 (ribosome production factor 2 homolog)
- TENT4B (terminal nucleotidyltransferase 4B)
- ZCCHC3 (zinc finger CCHC-type containing 3)
- C1orf35 (chromosome 1 open reading frame 35)
- DHX57 (DExH-box helicase 57)
- NSA2 (NSA2 ribosome biogenesis factor)
- DKC1 (dyskerin pseudouridine synthase 1)
- RRP9 (ribosomal RNA processing 9, U3 small nucleolar RNA binding protein)
- PES1 (pescadillo ribosomal biogenesis factor 1)
- MYBBP1A (MYB binding protein 1a)
- GZF1 (GDNF inducible zinc finger protein 1)
- DDX24 (DEAD-box helicase 24)
- STAU2 (staufen double-stranded RNA binding protein 2)
- NOP53 (NOP53 ribosome biogenesis factor)
- LYAR (Ly1 antibody reactive)
- FYTTD1 (forty-two-three domain containing 1)
- EBNA1BP2 (EBNA1 binding protein 2)
- IMP4 (IMP U3 small nucleolar ribonucleoprotein 4)
- REXO4 (RNA exonuclease 4)
- RPL7L1 (ribosomal protein L7 like 1)
- RRS1 (regulator of ribosome synthesis 1)
- IMP3 (IMP U3 small nucleolar ribonucleoprotein 3)
- UPF1 (UPF1 RNA helicase and ATPase)
- NOP56 (NOP56 ribonucleoprotein)
- WDR12 (WD repeat domain 12)
- RPS5 (ribosomal protein S5)
- ZNF771 (zinc finger protein 771)
- DDX21 (DExD-box helicase 21)
